# iron-cytochrome-c reductase activity

Organism: Homo sapiens
Source: Gene Ontology annotations
Aspect: molecular function
Evidence codes: IEA electronic annotation

Catalysis of the reaction: Fe3+ + Fe(II)-[cytochrome c] = Fe2+ + Fe(III)-[cytochrome c].

Genes annotated directly (1):
- POR (cytochrome p450 oxidoreductase): enables, IEA

Identifier: GO:0047726
Parent terms: is a oxidoreductase activity, acting on metal ions
